# GOBP_CELLULAR_RESPONSE_TO_REACTIVE_OXYGEN_SPECIES

Organism: Mus musculus
Source: MSigDB 2026.2.Mm, GO biological process

cellular response to reactive oxygen species

Members (164):
Nos3, Dhfr, Prdx1, Gpr37l1, Zfp580, Cygb, Map3k5, Sirt1, Ripk3, Prdx3, Pex2, Rhob, Capn1, Lrrk2, Il6, Pex13, Cpe, Nppa, Cyp1b1, Ccs, Met, Ankzf1, Abl1, Ednra, Cat,
Hdac6, Stk25, Nfe2l2, Prkaa1, Gpr37, Pawr, Cst3, Txndc2, Mmp2, Trex1, Pdgfrb, Mdm2, Atox1, Adprs, Sirt6, Trpa1, Pex10, Ercc6l2, Psap, Ppef2, Hsf1, Kdm6b, Setx, Hsph1, Btk,
Prkcd, Foxp1, Pcgf2, Ep300, Gch1, Pdcd10, Pcna, Pex14, Trp53, Pdk2, Ripk1, Fancc, Ezh2, Net1, Mb, Rack1, Prdx5, Foxa1, Apoa4, Apex1, Sirpa, Tnfaip3, Fbln5, Ogg1, Ucp1,
Crygd, Smpd3, Ngb, Myb, Rnf146, Ppif, Sphk1, Axl, Cd36, Ppp5c, Fxn, Edn1, Zfp277, Klf2, Klf4, Pex5, Car3, Atg7, Sod1, Sod3, Prdx2, Top2b, Sod2, Oser1, Endog,
Ambp, Mapk13, Slc8a1, Cdkn2a, Ect2, Romo1, Atp7a, Hdac2, Agap3, Pink1, Fer, Mapk8, Rps3, Map2k4, Pdgfra, Crygf, Src, Cfl1, Trpc6, Parp1, Mapk9, Bnip3, Cdk1, Fyn, Stat6,
Foxo3, Mmp3, Glrx, Foxo1, Nqo1, Tet1, Ptprk, Plekha1, Fabp1, Pjvk, Park7, Mt3, Trap1, Ern1, Hspa8, Aqp1, Pdgfd, Atm, Nme8, Txn1, Cbx8, Hsp90aa1, Cryge, Rela, Fos,
Lcn2, Akt1, Rbfox2, Pex12, Anxa1, Glrx2, Mapk7, Hk3, Ddr2, Hgf, Il18rap, Mpo, Becn1, Trpm2

Exact source: GO:0034614
